# ZFP91 (ZFP91 zinc finger protein, atypical E3 ubiquitin ligase)

Organism: Homo sapiens
Source: ChEA3 tissue library, muscle
Content: genes co-expressed with the factor in samples of this tissue

Co-expressed genes (300):
IBTK, ATF1, DCTN4, KRR1, URI1, SLC25A46, RNF6, DPP8, ZBTB6, PYROXD1, PLAA, CDV3, ZNF25, BNIP2, OTUD6B, FBXO28, RRM2B, LMBRD2, IPO7, NAA50, BMI1, BIVM, ASB5, MSI2, ZNF41,
FYTTD1, CCDC43, TOMM70, C2orf69, GTF2A1, SLAIN2, ARHGEF6, OXR1, UBE3C, WDR47, SBDS, ZFYVE9, PALS1, ICE1, TBK1, FBXL5, CUL2, POLR2M, NBN, RAD23B, ARHGAP12, ARMC8, ZNF510, APPL1, VEZF1,
ZC3H12C, RB1CC1, NAA30, HCFC2, SIM1, MTM1, SAMD8, DR1, NEDD1, UHMK1, AGGF1, OSGIN2, CUL5, STRADB, EFR3A, ZNF252P, CNTF, NBR1, CDC37L1, FOXN2, KCTD9, PPP2R5E, CCSER2, EXOC8, STYX,
RMP64, KPNA4, CLIP4, USP38, RABEP1, CAB39, RBL2, SYNC, TPP2, ASNSD1, SETD7, DNAJA2, RPS6KC1, ACBD5, EPDR1, TRAPPC11, SIX1, NR1D2, ZBTB24, AR, PPP6C, PTP4A2, FAM20B, PPM1A, YME1L1,
RAB10, GUF1, BLTP3B, NOP9, KTN1, WAPL, ALKBH8, SOS2, GPBP1L1, AFTPH, RPS6KB1, SGCD, RNF11, VCPIP1, ZNF106, PLEKHF2, CSDE1, NXPE3, MCU, USP32, OGFOD1, FBXL3, TCAIM, FASTKD5, SLC49A4,
ZHX3, ELK4, CFL2, FASTKD2, MBNL1, ZFP62, CUL4A, CACNA2D1, DHX29, SCRN3, ZNF658, MRPL19, SIX4, FBXW7, ZNF879, RB1, MET, RBL1, SNRNP48, FAN1, MTMR10, NR3C1, GSPT1, UBE3A, FEM1C,
ATG14, IDE, GPSM2, C3orf49, DDO, CUL3, TLK2, CACUL1, USO1, NAA35, FBXO34, USP25, FOXJ3, OXSR1, FXR1, SH3GLB1, RPS6KA3, TEAD1, FBXO45, SUCLG2, TSR1, GOLGA4, ITGB6, CEP20, SNTB1,
SNX13, ZXDA, LAMP2, CALCOCO2, AP4E1, PPP1CB, KAT2B, ABRAXAS2, CYLD, PIK3CA, TRAPPC6B, KLF12, PRKRA, LMO7, KPNA3, TXNL1, MID2, SYNJ2BP, MAP4K3, SPAG9, KLHL27, TRMT13, RWDD4, CBLL1, NCOA3,
PCYT1A, TRAPPC8, ZEB1, TAPT1, ZNF45, DNAJB4, DDX59, CLPX, HBS1L, RP11-835E18.4, KBTBD2, IGIP, NT5C3A, TMEM38B, AHCTF1, ENDOD1, NLN, ANKRD28, ATMIN, CAPZA2, ZNF181, SFMBT1, ZBTB11, USP7, ANKRD10,
QNG1, PTER, MICU2, RRN3, HIPK1, BTBD1, PYGO1, SPAST, CHMP3, HECTD1, USP47, ZYG11B, KCMF1, CNBP, TTC21B, PCMTD1, POLK, KLF9, ANXA7, COX11, PPP3CC, PRRG1, KPNA1, GPD2, DST,
SKIC3, TRMT1L, ZBTB18, RNF144B, MTMR6, MBD2, CNST, KRIT1, RCOR3, PTPN11, FAABTP, TICAM2, BCL2L13, SLC35F5, CEP112, MIOS, KLHL41, CPED1, ARHGAP18, ENPP4, ADPRH, EBAG9, DNAJC16, EXOC6, MLH3,
CYB5R1, RBM27, BRAP, ZBTB44, ST7L, ATG16L1, RAPSN, MORC3, SYNPO2, NSMAF, CHUK, IP6K3, COQ2, OMA1, ENPP5, KLHL8, SLC15A4, USP53, ATG2B, EPM2A, TBX15, SLC8A3, PNPLA8, TMEM170B, PTPN4
